# ZNF43 (zinc finger protein 43)

Organism: Homo sapiens
Source: ChEA3 tissue library, endocrine glands
Content: genes co-expressed with the factor in samples of this tissue

Co-expressed genes (300):
SYT15, BANP, DPF2, PCDHGA8, AC079753.4, RPS14P8, RP11-79P5.3, PATE4, RP11-6K23.1, TIRAP, PCDHA5, PUS10, ZNF24, AC008264.4, RP11-599B13.6, SLC17A8, HMGN2P27, RP11-820K3.2, RPL21P134, RP11-409K15.1, PCBD2, TRIM52, PTTG2, MTCO2P15, RP11-272G22.2,
NSUN7, RPSAP17, RP11-972K6.1, CDC20P1, TUBB7P, RP11-277B15.1, CDK4P1, RP4-673D20.3, RP11-44F14.1, SMYD4, RP11-211N8.3, MPST, DEPDC5, AC090804.1, RP11-555K12.2, ZNF529, UBIAD1, TUBBP10, RP11-509M23.1, RPL21P28, ZNF749, DAZAP2P1, ZNF493, ERP29P1, KCTD21,
LRRC37A, RGPD4, RPL5P6, RP11-570P14.1, BCAS4, RPS2P52, MRPL50P2, RP11-196I18.3, MTCO3P21, C2orf80, RP11-486A14.1, CRYBB2, SPIN4, RPS2P35, RPL29P33, MIGA2, CCDC28B, PLA2G4D, PCDHA9, CCDC122, PMS2P5, RPS2P46, UPK3B, RPL21P131, HOXA7,
EXOSC3P1, RPL31P7, TFDP2, RPSAP54, AKR1D1, OSR2, AC068044.1, RP11-313P13.4, RMI2, TUBBP6, TST, EEF1B2P3, SFMBT1, CHCHD5, ONECUT1, EEF1A1P42, CTD-2192J16.24, CHRNB4, ZNF286A, CUL7, LRFN1, ZNF417, TPSB2, ACSM2A, TCEA1P2,
RP11-597G23.1, GPR26, RP11-180P8.5, PEX11B, ARPC1A, BLOC1S4, SVBP, TMEM132B, HMGN2P4, HNRNPCP4, CNGA1, GSTO2, ZSCAN30, GLI4, TRMT61B, ZNF675, CCDC34, TAS2R4, OTX1, ARL5C, MTO1, EXOSC3, VSX1, TP53RK, WBP2NL,
ACTR3C, SLC25A34, CCDC162P, CFAP418, RFC2, YBEY, CTD-2583A14.9, RAD9B, MBD5, MSI1, GRM1, E2F2, SPDYA, FGD4, MED18, C15orf40, SCART1, C1orf105, ZNF329, CHCHD6, RP11-864G5.1, EPB41, FOXD2, CDC20, AC019109.1,
SLC22A20P, RP11-104D3.2, RBMY2FP, RP11-166B2.1, CTB-159G17.3, SCAND1, KRT1, GPLD1, HDHD3, PCDHB16, CTD-2547L16.3, GRK3, ZKSCAN3, INTS12, RIPPLY3, IMPG2, THNSL1, CTNNBIP1, COA1, NMNAT1, RP11-570G20.1, IFI35, ICOSLG, RP11-209M4.1, ZNF566,
FRMD1, ERMN, DNAH9, ZNF667, MLH3, APOH, BSCL2, ST20-MTHFS, CLNK, FMO3, FAM153A, GMPR, RPS23P8, HMGN2, CLUL1, ZNF585B, TIGD5, GAP43, RP11-364L4.1, FAM9C, NUDT15, LGSN, USP9YP4, QTRT2, ZNF19,
MGST3, LIN37, DDX56, AC098614.2, IZUMO2, SLC36A2, MRPS5, BCL7A, CRYBB2P1, FAM47E, ZNF70, PTAFR, HSPE1P11, GTSE1, LEAP2, AC009060.2, FAR2P2, RPS7P15, HSH2D, CDT1, ZFAND4, TWIST1, ZNF326, GPRASP2, TRIM6,
RPSAP49, FNDC10, MICOS10, ZSCAN12, SLC24A4, EGFEM1P, HEMK2, RPL36AP26, KBTBD8, MAML3, HSPA9P1, PDF, ZNF816, KLHL27, CTB-50E14.5, MYL5, ZNF562, SCAPER, SPMIP5, CENPN, RPS2P4, GIMAP2, ANKRD10, EIF2S2P4, PTCD2,
MKRN9P, PRDX2, USP27X, TBC1D12, CHP2, SLITRK2, UBR1, COPS7A, JSRP1, SNCA, SLX1B, RPL7AP31, SPATA21, AAMDC, ZUP1, RBX1, RP11-226E21.4, ZNF347, BLVRB, CHKB-CPT1B, ZNF614, PDE3B, ZNF273, RP11-478C6.1, ATP6V0CP3,
MXI1, MPC2, H4C3, SMG1P7, RHNO1, ZDHHC24, AL022067.1, ZNF483, RP11-297L17.6, ARNT, SSTR2, SENP3-EIF4A1, CTD-2561J22.1, ZNF971P, RP11-126O22.1, NADK2, RP11-344N17.12, GOLGA8R, DLAT, PNPT1, RP11-366M4.15, WDR97, RP11-430H12.2, HEMGN, FBXO4
